Organism: Bos taurus
Source: Gene Ontology annotations
Aspect: molecular function
Evidence codes: IEA electronic annotation

Genes annotated directly (1):
- ATP2B2: enables, IEA

GO term: calcium-dependent ATPase activity
Catalysis of the reaction: ATP + H2O = ADP + phosphate. This reaction requires the presence of calcium ion (Ca2+).
Identifier: GO:0030899
Parent terms: is a ATP-dependent activity
